Organism: Homo sapiens
Source: DGIdb

Targets (8):
- ASIC3 (acid sensing ion channel subunit 3): blocker; GuideToPharmacology
- NALCN (sodium leak channel, non-selective): blocker; GuideToPharmacology
- PKD2L1 (polycystin 2 like 1, transient receptor potential cation channel): blocker; GuideToPharmacology
- TRPC1 (transient receptor potential cation channel subfamily C member 1): blocker; GuideToPharmacology
- TRPC3 (transient receptor potential cation channel subfamily C member 3): blocker; GuideToPharmacology
- TRPC5 (transient receptor potential cation channel subfamily C member 5): activator; GuideToPharmacology
- TRPM3 (transient receptor potential cation channel subfamily M member 3): blocker; GuideToPharmacology
- TRPV4 (transient receptor potential cation channel subfamily V member 4): blocker; GuideToPharmacology

Compound: GD3+
